MX polyomavirus small T-antigen
Homo sapiens, Enrichr library Virus-Host PPI P-HIPSTer 2020

Set type: human proteins that interact, or are predicted to interact, with a virus or viral protein
Resource: http://phipster.org/

Genes (11):
- BRCA1 (BRCA1 DNA repair associated)
- YWHAQ (tyrosine 3-monooxygenase/tryptophan 5-monooxygenase activation protein theta)
- PPP2R1B (protein phosphatase 2 scaffold subunit Abeta)
- YWHAE (tyrosine 3-monooxygenase/tryptophan 5-monooxygenase activation protein epsilon)
- COPB1 (coat protein complex I subunit beta 1)
- GRB2 (growth factor receptor bound protein 2)
- ESR1 (estrogen receptor 1)
- STAT1 (signal transducer and activator of transcription 1)
- YWHAZ (tyrosine 3-monooxygenase/tryptophan 5-monooxygenase activation protein zeta)
- APP (amyloid beta precursor protein)
- PPP2R1A (protein phosphatase 2 scaffold subunit Aalpha)
